Organism: Mus musculus
Source: miEAA, miRWalk GO mature

microRNAs (48):
- mmu-let-7b-5p
- mmu-miR-103-3p
- mmu-miR-124-3p
- mmu-miR-128-3p
- mmu-miR-133a-3p
- mmu-miR-134-5p
- mmu-miR-135a-5p
- mmu-miR-136-5p
- mmu-miR-141-3p
- mmu-miR-146a-5p
- mmu-miR-149-5p
- mmu-miR-155-5p
- mmu-miR-15a-5p
- mmu-miR-16-5p
- mmu-miR-17-5p
- mmu-miR-181a-1-3p
- mmu-miR-181a-5p
- mmu-miR-184-3p
- mmu-miR-194-5p
- mmu-miR-195a-5p
- mmu-miR-19b-3p
- mmu-miR-1a-3p
- mmu-miR-200a-3p
- mmu-miR-20a-5p
- mmu-miR-210-3p
- mmu-miR-214-3p
- mmu-miR-223-3p
- mmu-miR-23a-3p
- mmu-miR-24-3p
- mmu-miR-26a-5p
- mmu-miR-297a-5p
- mmu-miR-301b-3p
- mmu-miR-30e-5p
- mmu-miR-324-3p
- mmu-miR-340-5p
- mmu-miR-34a-5p
- mmu-miR-34b-5p
- mmu-miR-34c-5p
- mmu-miR-362-5p
- mmu-miR-425-5p
- mmu-miR-449a-5p
- mmu-miR-497a-5p
- mmu-miR-503-5p
- mmu-miR-541-5p
- mmu-miR-758-3p
- mmu-miR-7b-5p
- mmu-miR-9-5p
- mmu-miR-96-5p

microRNA set: GO0007409 axonogenesis
